Gene set: transcription, DNA-templated (GO:0006351)
Species: Danio rerio
Database: FishEnrichr library GO Biological Process 2018
Set type: genes annotated to a Gene Ontology biological process

Genes (50):
- nr1i2 (nuclear receptor subfamily 1, group I, member 2)
- polr2g (RNA polymerase II subunit G)
- tefm (transcription elongation factor, mitochondrial)
- nfatc4 (nuclear factor of activated T cells 4)
- foxd3 (forkhead box D3)
- tfe3a (transcription factor binding to IGHM enhancer 3a)
- rfx3 (regulatory factor X, 3 (influences HLA class II expression))
- lhx1a (LIM homeobox 1a)
- mrpl12 (mitochondrial ribosomal protein L12)
- ercc2 (ERCC excision repair 2, TFIIH core complex helicase subunit)
- gtf3c6 (general transcription factor IIIC subunit 6)
- taf6l (TAF6-like RNA polymerase II, p300/CBP-associated factor (PCAF)-associated factor)
- ash2l (ash2 like, histone lysine methyltransferase complex subunit)
- LOC571865
- mef2ca (myocyte enhancer factor 2ca)
- tbp (TATA box binding protein)
- ercc3 (ERCC excision repair 3, TFIIH core complex helicase subunit)
- mafk (MAF bZIP transcription factor K)
- rbmx (RNA binding motif protein X-linked)
- nfatc1 (nuclear factor of activated T cells 1)
- tbpl2 (TATA box binding protein like 2)
- ilf2 (interleukin enhancer binding factor 2)
- mef2cb (myocyte enhancer factor 2cb)
- taf6 (TAF6 RNA polymerase II, TATA box binding protein (TBP)-associated factor)
- taf9 (TAF9 RNA polymerase II, TATA box binding protein (TBP)-associated factor)
- swt1 (SWT1 RNA endoribonuclease homolog)
- esrrd (estrogen-related receptor delta)
- esrrga (estrogen related receptor gamma a)
- polrmt (polymerase (RNA) mitochondrial (DNA directed))
- nfatc3b (nuclear factor of activated T cells 3b)
- nfat5b (nuclear factor of activated T cells 5b)
- tbx5a (T-box transcription factor 5a)
- mitfa (melanocyte inducing transcription factor a)
- mterf3 (mitochondrial transcription termination factor 3)
- gtf3c3 (general transcription factor IIIC subunit 3)
- nfatc2a (nuclear factor of activated T cells 2a)
- tbpl1 (TBP-like 1)
- gtf2h1 (general transcription factor IIH subunit 1)
- vdra (vitamin D receptor a)
- gtf2a1 (general transcription factor IIA, 1)
- si:dkeyp-94h10
- nr5a1a (nuclear receptor subfamily 5, group A, member 1a)
- tfb2m (transcription factor B2, mitochondrial)
- esrra (estrogen related receptor alpha)
- gtf3c2 (general transcription factor IIIC subunit 2)
- gtf2a1l (general transcription factor IIA subunit 1 like)
- nfat5a (nuclear factor of activated T cells 5a)
- xbp1 (X-box binding protein 1)
- mitfb (melanocyte inducing transcription factor b)
- nfatc3a (nuclear factor of activated T cells 3a)
